Organism: Homo sapiens
Source: ChEA3 tissue library, circulatory
Content: genes co-expressed with the factor in samples of this tissue

Co-expressed genes (300):
NEUROG1, IFNA14, TM4SF5, KRTAP20-4, OR2T34, TPRX1P1, OR51G1, KRTAP6-3, KRTAP19-3, OR2T29, OR2T5, TRAV25, TRBV25OR9-2, HTR1A, OR5BS1, CRYGB, CYCTP, DNM1P49, HMHB1, IFNA10, KRTAP9-8, OR7D4, REG3G, RP1-281E18.1, RP11-168J5.2,
RP11-408E5.4, RP11-51L5.7, RP11-805L22.1, SOCS2P1, TRIM77BP, ZCCHC13, OR10G1P, RP11-1H8.6, KRTAP4-4, OR4A11P, OR8B8, RP11-513D4.3, IQCF5, SPPL2C, GLYCAM1, OR56A1, RP11-1166P10.8, SNX3P1Y, OR5A1, AC011513.3, OR51A7, OR52E2, RP11-88L20.1, AC007908.1, OR7G3,
RP11-3M1.3, OR3A5P, SETD6P1, TAAR5, OR51S1, TRAV7, HNRNPMP2, DEFB118, OR13H1, ZNRF4, PADI6, GJB1, OR1M1, OR4K14, RP1-81D8.5, KIF2B, VN1R40P, MSGN1, OR4X1, TEKTL1, OR51A4, OR4S2, CXorf66, KCNK16, OR5D18,
OR8K5, FAM181A, OR2T3, RP1-200G19.1, SLC6A18, FEZF1, MRM3P1, OR2Y1, OR4B1, PRM2, KRTAP10-2, KRTAP10-8, NEUROG3, AC104451.2, ISX, MRGPRG, CATSPER4, BPIFB2, OR4D6, RP11-293B20.2, KRT76, ACTRT2, SERPINA4, IGHV3OR16-15, KIR2DL1,
CST9, TCP11X1, OR4S1, OR14A2, KLK12, ANHX, KRT85, FAM236A, OR13A1, ATOH1, CLDN25, SPATS1, KRT71, KRT33A, FRG2EP, KIR2DL3, NXF2, RP11-216M21.9, OR10H5, LMX1A, OR5V1, KRTAP16-1, MRGPRX1, OR52A1, ADGRA1,
CDX4, IGHV1OR21-1, OR8G1, OR10G8, OR6V1, OLIG3, OR56A3, INS, OR5AU1, CRYGC, S100A7P3, OR4K17, RETNLB, CCT8L2, DEFB126, OR5J2, OR2G3, HOXD12, PRSS56, CBY2, OR10D3, CYP2A7P1, SLC6A19, OR8B4, RP11-583F24.4,
GLYATL3, RP11-529P9.1, TRIM42, AC004899.3, LGALS16, EIF4E1B, OR52E4, ZNF648, LRFN2, TRAV1-1, OR4D10, OR1G1, CPXCR1, OR51D1, FCN2, VN1R4, RP5-859I17.3, LRRC52, LINC02572, OR4L1, TGIF2LX, DEFB119, ALPI, FAM47A, PGLYRP3,
OR13C2, KIR3DL3, OR10P1, KRTAP10-4, RNF17, ALOX15P2, WFDC10A, RFX6, SLC22A12, TFAMP2, CD164L2, COL6A5, MS4A18, GRXCR1, OR4D9, FGF4, CRHR1, TMEM247, OR4M1, RP11-257I8.1, MORC1, RP11-710E1.1, OR2AJ1, TGM6, GPR31,
OR11G2, AC254560.1, AVPR1B, H4C7, TUBA3GP, NLRP4, ADRA1B, RP11-1137G4.4, OR6B2, SLC22A7, GARIN5B, UMOD, LRIT1, PRG3, ABCG8, PCDH8, MAS1L, TRAV29DV5, ZNF971P, OR10H4, SPMIP7, NUP210P1, GSTA3, CLRN2, RP11-1033H12.3,
NPVF, RP5-866L20.2, TIMM9P3, UBE2D3P4, OR52K2, PRDM13, PRAMEF12, SLC22A24, HTR3D, RP11-158M2.6, HMGB1P46, BPIFA1, GPR25, TCP10L2, SETP15, TBATA, OR6B1, CACNA1S, NEU2, GOT1L1, RP11-312A15.3, OR56B3P, CTAGE14P, SIGLEC29P, SEMG2,
MAGEB4, TMEM174, PCARE, SCP2D1, OTOL1, OR2L5, PSKH2, KRTAP10-7, RP11-351O2.2, RPS4XP10, CRCT1, AC005838.2, CIB3, PITPNM3, RP11-547L9.1, OR14K1, OR2A14, TGM7, LCE4A, GPR149, OR3A1, USH1C, NBPF22P, SPATA31E1, DKK2,
OR4K13, DRD3, IGLV3-9, TRPC7, IFNA2, KRTAP4-11, OR3A4P, CLEC6A, HERC2P3, TRAJ35, NKX6-3, AL022345.11, SPINK2, CPLX2, OR6K2, OR9I1, RTL4, SPATA31D1, PDYN, PHB1P20, POU2AF2, OR52A4P, RP11-271K11.6, RBBP8NL, LCN9

Transcription factor: MYF6 (myogenic factor 6)
